# NT5DC2

Organism: Homo sapiens
Source: miEAA, NPInter mature

microRNAs (4):
- hsa-miR-760
- hsa-miR-455-3p
- hsa-miR-16-1-3p
- hsa-miR-221-3p
